HMBOX1 (homeobox containing 1)
Homo sapiens, ChEA3, GTEx co-expression library

Content: the 300 genes whose expression follows the factor's most closely across GTEx samples

Co-expressed genes (300):
WHRN, SEMA6A, ZNF451, NFYA, MTF2, CHMP3, NCKAP5L, NR0B1, RAB2A, SEC14L1, HYPK, LINC00174, DNAI3, KCNK3, BTN2A2, CCDC159, PYY2, ZNF160, LEF1, SLC8B1, BST2, PCAT19, AKR1B1, TTLL4, MAP3K15,
SEMA6A-AS1, SMG9, NCKAP1, SOAT1, STARD3, FDXR, RNF114, DDX1, BAZ2A, CLEC1A, LINC01807, MAP3K5, AS3MT, AMHR2, CREM, NUFIP2, ZNF608, PARP14, TMEM170A, ZBTB17, MGARP, KLHL4, RRAGA, POLG2, CEP152,
INTS9, E2F5, TAOK2, EMC4, RARRES2, ABCG1, SLC23A2, PNPLA6, ABCB1, CYP21A2, LINC01502, CYB5B, CYP11A1, MED12, GPBP1, ZNF275, TMEM138, LINC02363, MYO9B, SLC16A9, NR5A1, SCARB1, STAR, TTC7A, LINC00887,
CYP11B1, NARS1, KIAA1958, XPNPEP3, MYO7A, DXO, MCOLN3, ZNF609, CYP17A1, CYTH1, PARL, RDX, DCTN2, MCF2, ADCY10P1, CTNNAL1, LINC02691, CARHSP1, CRTC2, ASXL1, DNAH17, ZBTB37, LRCH4, C2CD2, SETD5,
APBB3, BRCC3, VPS29, ATF7IP2, C1QTNF1-AS1, TOMM70, GALC, UBE3C, ALAS1, L3MBTL3, CIB4, LMBR1L, TBX3, TSSK3, ZNF362, ATP11A, SERPINB9, LONP1, ZBTB7A, CHD2, NPTN, SLC40A1, CD274, CSNK1G2, ZNF280A,
STRADA, PCDH17, SEPTIN6, APOE, CCDC74A, NUP58, SPACDR, ESD, CNTROB, ST3GAL5, COPS7A, GPRC5D-AS1, CCDC93, SLC25A28, EPHX1, PWP1, PCYOX1, CLEC16A, FAS, NUP62CL, ZNF425, PTDSS2, C2orf92, CYB561A3, GPCPD1,
SLC47A1, LINC-PINT, STAMBPL1, PLRG1, SHROOM4, EI24, MTRNR2L5, SLC26A11, SNTB1, CLRN1, BBIP1, HNRNPA2B1, HVCN1, ODAD3, ZBTB25, ICMT, ACTR10, NET1, FDX1, CNTRL, FMNL3, API5, TPRG1L, PHETA2, SPINDOC,
HSD3B2, DNAJA1, NEIL2, BTN3A3, CACNA1D, PLBD2, TDRD10, HLA-F-AS1, TRAPPC13, LAMC3, STK4, ADH5, ZBTB32, MOV10, CD83, ADGRV1, BABAM2, RAB8B, CARS1-AS1, ARAP1, ZNF24, HSPD1, MACROH2A2, ZNF506, PRDM4,
DOT1L, CXCL16, DUSP16, CDC14A, ZNF141, GTF3C2-AS1, ANGEL1, DOCK6, OGFR, JADE3, NCBP2L, PAPSS2, DNHD1, BAHD1, THRB, S100PBP, PITPNM2, BECN1, IFI27L1, TNRC6B, BSDC1, SERPINA5, ZNF318, CIITA, GSTA3,
IL18BP, SFMBT2, THOC1, CLCN6, STIP1, CCDC117, TMEM217, MSI2, CEMIP2, PHF21A, KCNJ5, EHMT1, MDM4, COX11, CMPK1, ATXN2L, LINC00857, C2CD3, TTC41P, CLK3, RMDN2, L3MBTL4, SAP25, CEP85L, MACF1,
RGN, TGIF2, OLR1, TMEM277P, C12orf43, DENND4A, ZNF747, UBP1, DHCR24, NFKB2, USP49, SERTAD4, IST1, ANKRD42, HLA-DRB1, PPIAP46, EMID1, BBX, ASB4, DOP1B, SHOC1, ESR2, GNPTG, UBE2K, UBE2D3,
ANXA11, AGER, SHROOM3, DCP2, STEEP1, DOCK4-AS1, FAM43B, RUBCN, ZMYND15, CCDC6, NAT9, CELA1, MBD1, CLCN7, KAT2A, CFAP45, LRRC61, CFAP99, TBX4, PHF6, BTN3A2, SNX7, RBM6, CCDC154, ANKDD1A
